flap-structured DNA binding
Pseudomonas aeruginosa PAO1, Gene Ontology annotations

Binding to a flap structure in DNA. A DNA flap structure is one in which a single-stranded length of DNA or RNA protrudes from a double-stranded DNA molecule.

Identifier: GO:0070336
Parent terms: is a DNA binding
Aspect: molecular function
Evidence codes: IDA direct assay

Genes annotated directly (1):
- PA1865 (Fanconi-associated nuclease): enables, IDA PMID:25319828
